minus-end-directed microtubule motor activity
Canis lupus familiaris, Gene Ontology annotations

A motor activity that generates movement along a microtubule toward the minus end, driven by ATP hydrolysis.

Identifier: GO:0008569
Synonyms: ATP-dependent microtubule motor activity, minus-end-directed; ATP-dependent minus-end-directed microtubule motor activity; microtubule motor activity, minus-end-directed; minus-end-directed ATP-dependent microtubule motor activity
Parent terms: is a microtubule motor activity
Aspect: molecular function
Evidence codes: IBA biological aspect of ancestor; IEA electronic annotation

Genes annotated directly (1):
- DYNC1H1 (dynein cytoplasmic 1 heavy chain 1): contributes to, IEA | enables, IEA; IBA

Genes annotated directly: enables, IEA; IBA (9):
- DNAH7 (dynein axonemal heavy chain 7)
- DNAH2 (dynein axonemal heavy chain 2)
- DNAH11 (dynein axonemal heavy chain 11)
- DNAH17 (dynein axonemal heavy chain 17)
- DNAH9 (dynein axonemal heavy chain 9)
- DNAH12 (dynein axonemal heavy chain 12)
- DNAH3 (dynein axonemal heavy chain 3)
- DNAH8 (dynein axonemal heavy chain 8)
- DNAH1 (dynein axonemal heavy chain 1)

Genes annotated directly: enables, IEA (4):
A0A8I3MY17, DNAH14, DNAH5, DNAH6
